Organism: Mus musculus
Source: miEAA, GO Annotations indirect mature

microRNAs (7):
mmu-miR-1192, mmu-miR-155-5p, mmu-miR-223-3p, mmu-miR-24-3p, mmu-miR-495-3p, mmu-miR-5101, mmu-miR-690

microRNA set: vitamin D3 metabolic process (GO:0070640)
